Organism: Escherichia coli K-12
Source: Gene Ontology annotations
Aspect: molecular function
Evidence codes: IBA biological aspect of ancestor; IDA direct assay; IEA electronic annotation

Genes annotated directly (3):
- serA: enables, IDA PMID:8550422; IEA
- hcxA: enables, IDA PMID:27941785
- lhgD: enables, IDA PMID:30498244; IEA; IBA

GO term: (S)-2-hydroxyglutarate dehydrogenase activity
Catalysis of the reaction: (S)-2-hydroxyglutarate + acceptor = 2-oxoglutarate + reduced acceptor.
Identifier: GO:0047545
Parent terms: is a oxidoreductase activity, acting on CH-OH group of donors
Child terms with annotated genes: (S)-2-hydroxyglutarate dehydrogenase (quinone) activity (1)
